# cellular response to interleukin-2

Organism: Rattus norvegicus
Source: Gene Ontology annotations
Aspect: biological process
Evidence codes: IEP expression pattern

Any process that results in a change in state or activity of a cell (in terms of movement, secretion, enzyme production, gene expression, etc.) as a result of an interleukin-2 stimulus.

Genes annotated directly (2):
- Cdc5l (cell division cycle 5-like): involved in, IEP PMID:11694351
- Cpd (carboxypeptidase D): involved in, IEP PMID:11181555

Further genes annotated to more specific terms (8):
Il2 Il2ra Il2rb Il2rg Jak1 Jak3 Stat3 Stat5a

Identifier: GO:0071352
Synonyms: cellular response to IL-2
Parent terms: is a response to interleukin-2; is a cellular response to cytokine stimulus
Child terms with annotated genes: interleukin-2-mediated signaling pathway (8)
